# spermatogenic failure 6

Organism: Rattus norvegicus
Source: Alliance of Genome Resources disease annotations
Evidence codes: IEA electronic annotation

A male infertility characterized by autosomal recessive inheritance of globozoospermia that has material basis in mutation in the SPATA16 gene on chromosome 3q26.

Associated genes (1):
- Spata16 (spermatogenesis associated 16): implicated via orthology, IEA based on SPATA16 (Hsa)

Identifier: DOID:0070167
Synonyms: SPGF6
Parent terms: is a autosomal recessive disease; is a male infertility due to globozoospermia
